Organism: Homo sapiens
Source: Human Phenotype Ontology gene annotations

Genes with this phenotype in their diseases (5):
- CHRDL1 (chordin like 1): isolated congenital megalocornea (OMIM:309300)
- CYP1B1 (cytochrome P450 family 1 subfamily B member 1): Congenital glaucoma (ORPHA:98976, frequent)
- LTBP2 (latent transforming growth factor beta binding protein 2): Congenital glaucoma (ORPHA:98976, frequent); microspherophakia and/or megalocornea, with ectopia lentis and with or without secondary glaucoma (OMIM:251750, occasional)
- MYOC (myocilin): Congenital glaucoma (ORPHA:98976, frequent)
- TEK (TEK receptor tyrosine kinase): Congenital glaucoma (ORPHA:98976, frequent)

Phenotype: Deep anterior chamber
Increased depth of the anterior chamber, i.e., the anteroposterior distance between the cornea and the iris is increased.
Identifier: HP:0007765
Parent terms: is a Abnormal anterior chamber morphology
